LUZP1 (Homo sapiens): relations recorded in curated interaction databases

LUZP1 interacts with AAK1 (IntAct/BioGRID) [PMID 27173435]; AARSD1 (IntAct/BioGRID) [PMID 28514442, 33961781]; ACTB (IntAct/BioGRID) [PMID 26496610, 34079125]; ACTC1 (BioGRID) [PMID 30890647]; ACTR2 (IntAct/BioGRID) [PMID 26496610]; AHCY (IntAct) [PMID 28877994]; ANLN (IntAct/BioGRID) [PMID 26496610, 31586073]; APBB1IP (BioGRID) [PMID 35831314]; ATG5 (BioGRID) [PMID 33024031]; BAG2 (BioGRID) [PMID 33961781]; BAG5 (BioGRID) [PMID 32850835]; BAP1 (BioGRID) [PMID 35446349]; BICD1 (BioGRID) [PMID 28718761]; BICD2 (BioGRID) [PMID 28718761]; BMI1 (IntAct) [PMID 34316702]; BORCS6 (IntAct/BioGRID) [PMID 26186194, 28514442, 33961781]; BRCA1 (IntAct/BioGRID) [PMID 29656893]; BRF1 (BioGRID) [PMID 30413534]; BTF3 (BioGRID) [PMID 33644029]; CALD1 (BioGRID) [PMID 35271311]; CALM1 (BioGRID) [PMID 35271311]; CALM2 (BioGRID) [PMID 35271311]; CALM3 (BioGRID) [PMID 35271311]; CAMSAP2 (BioGRID) [PMID 34079125]; CAPZA2 (IntAct/BioGRID) [PMID 26496610].
LUZP1 interacts with CAPZB (BioGRID) [PMID 35271311]; CARNMT1 (IntAct/BioGRID) [PMID 26186194, 28514442, 33961781]; CCDC88A (IntAct/BioGRID) [PMID 27173435]; CCNF (BioGRID) [PMID 36114006]; CDC14A (IntAct/BioGRID) [PMID 27880917, 28675297]; CDH1 (BioGRID) [PMID 25468996]; CDK2 (IntAct/BioGRID) [PMID 26496610]; CEP104 (IntAct/BioGRID) [PMID 26638075]; CEP120 (IntAct/BioGRID) [PMID 26638075]; CEP128 (IntAct/BioGRID) [PMID 26638075]; CEP135 (IntAct/BioGRID) [PMID 26638075, 34079125]; CEP152 (IntAct/BioGRID) [PMID 26638075]; CEP162 (IntAct/BioGRID) [PMID 26638075]; CEP170 (IntAct/BioGRID) [PMID 26638075]; CEP290 (IntAct/BioGRID) [PMID 26638075]; CEP63 (IntAct/BioGRID) [PMID 26638075]; CEP89 (IntAct/BioGRID) [PMID 26638075]; CFTR (IntAct) [PMID 36012204]; CGAS (BioGRID) [PMID 30471916]; CHMP4B (BioGRID) [PMID 31586073]; CHMP4C (BioGRID) [PMID 31586073]; CIT (BioGRID) [PMID 31586073]; CNTRL (IntAct/BioGRID) [PMID 26638075]; CNTROB (IntAct/BioGRID) [PMID 26638075]; CTBP1 (IntAct) [PMID 31041561].
LUZP1 interacts with CTTN (IntAct/BioGRID) [PMID 28877994, 35271311]; CUL5 (IntAct/BioGRID) [PMID 21145461]; DAPK3 (IntAct/BioGRID) [PMID 32707033, 33961781, 35271311]; DBN1 (IntAct/BioGRID) [PMID 26496610]; DCTN1 (IntAct/BioGRID) [PMID 26638075, 34079125]; DDX39B (BioGRID) [PMID 27684187]; DHCR24 (IntAct/BioGRID) [PMID 26186194, 28514442, 33961781]; DISC1 (IntAct/BioGRID) [PMID 29961565]; DOT1L (BioGRID) [PMID 35850772]; DUSP16 (BioGRID) [PMID 33961781]; DYNLT1 (BioGRID) [PMID 26638075]; DYRK1A (BioGRID) [PMID 30979931]; ECT2 (BioGRID) [PMID 31586073]; ESR1 (IntAct/BioGRID) [PMID 31527615]; ESR2 (BioGRID) [PMID 29509190]; EYA4 (IntAct/BioGRID) [PMID 27173435]; EZH2 (BioGRID) [PMID 27634302]; EZR (BioGRID) [PMID 34079125]; FBXW7 (BioGRID) [PMID 33658012]; FBXW8 (BioGRID) [PMID 31343991]; FGD5 (BioGRID) [PMID 33762435]; FLNA (IntAct/BioGRID) [PMID 26496610]; FMR1 (BioGRID) [PMID 29395067]; FOXO1 (BioGRID) [PMID 36964488]; FXR1 (BioGRID) [PMID 29395067].
LUZP1 interacts with FXR2 (BioGRID) [PMID 29395067]; G3BP1 (BioGRID) [PMID 26777405]; GALE (BioGRID) [PMID 35831314]; GFAP (BioGRID) [PMID 33961781]; GLDC (BioGRID) [PMID 34244482]; GRB2 (IntAct) [PMID 12577067]; GSK3A (BioGRID) [PMID 36779422]; GSK3B (BioGRID) [PMID 36779422]; HAUS3 (BioGRID) [PMID 33961781]; HDAC1 (BioGRID) [PMID 34709266]; HOOK3 (BioGRID) [PMID 28718761]; HSPA1A (BioGRID) [PMID 33961781]; HSPA1B (BioGRID) [PMID 33961781]; HSPA5 (BioGRID) [PMID 36042349]; HSPA7 (BioGRID) [PMID 33961781]; HSPA8 (BioGRID) [PMID 27684187]; HSPB1 (IntAct/BioGRID) [PMID 25277244]; IQGAP1 (IntAct/BioGRID) [PMID 26496610]; ISG15 (BioGRID) [PMID 33024031]; KDM1A (BioGRID) [PMID 34709266]; KIAA0753 (IntAct/BioGRID) [PMID 26638075]; KIF11 (IntAct/BioGRID) [PMID 26496610]; KIF14 (BioGRID) [PMID 31586073]; KIF20A (BioGRID) [PMID 31586073]; KIF2A (BioGRID) [PMID 34079125].
LUZP1 interacts with KLHDC3 (IntAct/BioGRID) [PMID 28514442, 33961781]; KRT19 (BioGRID) [PMID 34079125]; KXD1 (BioGRID) [PMID 33961781]; LCA5 (IntAct/BioGRID) [PMID 26638075]; LIMA1 (IntAct/BioGRID) [PMID 26496610]; LUZP4 (BioGRID) [PMID 25662211]; MAD2L1 (BioGRID) [PMID 33961781]; MAP2K5 (BioGRID) [PMID 35831314]; MAP4K2 (BioGRID) [PMID 32640226]; MAPRE1 (IntAct/BioGRID) [PMID 26496610, 34079125]; MAPRE3 (BioGRID) [PMID 34079125]; MCC (BioGRID) [PMID 33961781]; MED4 (IntAct/BioGRID) [PMID 25281560]; MEN1 (BioGRID) [PMID 35850772]; MGME1 (IntAct/BioGRID) [PMID 28514442, 33961781]; MIB1 (BioGRID) [PMID 31462741]; MYC (IntAct/BioGRID) [PMID 21150319, 29467282, 35013218]; MYH9 (IntAct/BioGRID) [PMID 26496610]; MYO18A (IntAct/BioGRID) [PMID 26496610]; MYO19 (IntAct/BioGRID) [PMID 26496610]; MYO5C (IntAct/BioGRID) [PMID 26496610]; NAPA (IntAct) [PMID 28877994]; NAPG (IntAct) [PMID 28877994]; NDC80 (BioGRID) [PMID 34079125]; NIN (IntAct/BioGRID) [PMID 26638075, 28718761].
LUZP1 interacts with NINL (IntAct/BioGRID) [PMID 26638075, 28718761]; NUPR1 (BioGRID) [PMID 32780723]; ODF2 (IntAct/BioGRID) [PMID 26638075]; OFD1 (IntAct/BioGRID) [PMID 26638075]; PCM1 (IntAct/BioGRID) [PMID 26638075, 34079125]; PDLIM7 (IntAct/BioGRID) [PMID 26496610]; PHF21A (BioGRID) [PMID 34709266]; PHGDH (IntAct) [PMID 28877994]; PHLPP1 (BioGRID) [PMID 33397691]; PINK1 (BioGRID) [PMID 31300519]; PLEC (IntAct/BioGRID) [PMID 27173435]; PLEKHA4 (BioGRID) [PMID 31091453]; PLEKHA7 (IntAct) [PMID 28877994]; PML (BioGRID) [PMID 34795231]; POC1A (IntAct/BioGRID) [PMID 26638075]; PPIP5K2 (IntAct/BioGRID) [PMID 27173435]; PPP1CB (IntAct/BioGRID) [PMID 26496610]; PRC1 (BioGRID) [PMID 31586073]; PTEN (BioGRID) [PMID 30631154]; PTGES3L-AARSD1 (IntAct/BioGRID) [PMID 28514442, 33961781]; RAF1 (BioGRID) [PMID 36244648]; RCOR1 (BioGRID) [PMID 34709266]; RET (BioGRID) [PMID 26638075, 34079125]; RMDN3 (BioGRID) [PMID 32877691]; RNF38 (BioGRID) [PMID 35568845].
LUZP1 interacts with RPGRIP1L (IntAct/BioGRID) [PMID 26638075]; RPN1 (IntAct) [PMID 28877994]; RPRD1B (IntAct) [PMID 28877994]; RPSA (IntAct) [PMID 28877994]; RRBP1 (IntAct) [PMID 28877994]; RSPRY1 (IntAct) [PMID 28877994]; SAFB (IntAct) [PMID 28877994]; SCGN (BioGRID) [PMID 33961781]; SCLT1 (IntAct/BioGRID) [PMID 26638075]; SCOC (IntAct/BioGRID) [PMID 28514442, 33961781]; SDC4 (IntAct) [PMID 28877994]; SEC13 (IntAct) [PMID 28877994]; SEC23A (IntAct) [PMID 28877994]; SEC23B (IntAct) [PMID 28877994]; SEC24B (IntAct/BioGRID) [PMID 27173435]; SEC24C (IntAct) [PMID 28877994]; SEC31A (IntAct/BioGRID) [PMID 30021884]; SEH1L (IntAct) [PMID 28877994]; SEMA7A (IntAct) [PMID 28877994]; SEPHS1 (IntAct) [PMID 28877994]; SEPTIN2 (IntAct) [PMID 28877994]; SEPTIN7 (IntAct) [PMID 28877994]; SERPINH1 (IntAct) [PMID 28877994]; SET (IntAct) [PMID 28877994]; SETD1A (IntAct) [PMID 28877994].
LUZP1 interacts with SF1 (IntAct) [PMID 28877994]; SFN (IntAct/BioGRID) [PMID 36931259]; SFPQ (IntAct) [PMID 28877994]; SGF29 (IntAct) [PMID 28877994]; SGTA (IntAct) [PMID 28877994]; SH3GL1 (IntAct) [PMID 28877994]; SH3KBP1 (IntAct) [PMID 28877994]; SHKBP1 (IntAct) [PMID 28877994]; SIPA1L3 (IntAct) [PMID 28877994]; SLBP (IntAct) [PMID 28877994]; SMN1 (IntAct) [PMID 28877994]; SMN2 (IntAct) [PMID 28877994]; SMTN (IntAct) [PMID 28877994]; SNRNP70 (IntAct) [PMID 28877994]; SNW1 (IntAct) [PMID 28877994]; SNX9 (IntAct) [PMID 28877994]; SORBS1 (IntAct) [PMID 28877994]; SORBS2 (IntAct) [PMID 28877994]; SOX2 (BioGRID) [PMID 21280222]; SP1 (BioGRID) [PMID 22266860]; SPICE1 (IntAct/BioGRID) [PMID 26638075]; SPINT1 (IntAct) [PMID 28877994]; SPTAN1 (IntAct) [PMID 28877994]; SPTBN1 (IntAct) [PMID 28877994]; SQSTM1 (IntAct/BioGRID) [PMID 28877994, 33545068].
LUZP1 interacts with SRC (IntAct) [PMID 28877994]; SRPK1 (BioGRID) [PMID 36736316]; SRRM2 (IntAct) [PMID 28877994]; SRRT (IntAct) [PMID 28877994]; SSR1 (IntAct) [PMID 28877994]; SSX2IP (IntAct/BioGRID) [PMID 26638075]; STAU1 (BioGRID) [PMID 36232890]; STOML2 (IntAct) [PMID 28877994]; STON2 (IntAct) [PMID 28877994]; SYCE1 (BioGRID) [PMID 33961781]; SYNPO (IntAct/BioGRID) [PMID 26496610]; TADA2A (BioGRID) [PMID 20508642]; TCTE1 (IntAct) [PMID 26638075]; TIPARP (BioGRID) [PMID 35439318]; TJP2 (BioGRID) [PMID 34079125]; TNFRSF1B (BioGRID) [PMID 33961781]; TOLLIP (BioGRID) [PMID 33545068]; TRIM25 (BioGRID) [PMID 29117863]; TRIM36 (BioGRID) [PMID 34079125]; TRIM67 (BioGRID) [PMID 36215168]; TRIP4 (BioGRID) [PMID 27684187]; UBE2D2 (IntAct/BioGRID) [PMID 27173435]; VIM (BioGRID) [PMID 34079125]; VIRMA (BioGRID) [PMID 29507755]; YWHAB (IntAct/BioGRID) [PMID 24255178, 28514442, 33961781, 36931259].
LUZP1 interacts with YWHAE (IntAct/BioGRID) [PMID 36931259]; YWHAG (IntAct/BioGRID) [PMID 28514442, 33961781, 36931259]; YWHAH (IntAct/BioGRID) [PMID 28514442, 33961781, 36931259]; YWHAQ (IntAct/BioGRID) [PMID 36931259]; YWHAZ (IntAct/BioGRID) [PMID 36931259]; ZBTB18 (IntAct) [PMID 35800763]; ZMYND8 (BioGRID) [PMID 31753913]; ZNF808 (BioGRID) [PMID 35831314]; ZRANB1 (BioGRID) [PMID 35944360]; ZYX (BioGRID) [PMID 34079125].